# Runx1 (runt related transcription factor 1) (part 2 of 5)

Organism: Mus musculus
Source: TFLink, small- and large-scale evidence

Targets, continued:
Ctnna3, Ctnnal1, Ctnnb1, Ctnnbip1, Ctnnbl1, Ctnnd1, Ctnnd2, Ctns, Ctps1, Ctps2, Ctr9, Ctrb1, Ctrc, Ctrl, Cts6, Cts7, Ctsa, Ctsb, Ctsc, Ctsd, Ctse, Ctsf, Ctsg, Ctsh, Ctsk,
Ctsl, Ctso, Ctsq, Ctss, Ctsw, Ctsz, Cttn, Cttnbp2, Cttnbp2nl, Ctu1, Ctu2, Ctxn1, Ctxn2, Ctxnd1, Ctxnd2, Cuedc1, Cuedc2, Cul1, Cul2, Cul3, Cul4a, Cul4b, Cul5, Cul7, Cul9,
Cuta, Cutal, Cutc, Cux1, Cux2, Cwc15, Cwc22, Cwc25, Cwc27, Cwf19l1, Cwf19l2, Cwh43, Cx3cl1, Cx3cr1, Cxadr, Cxcl1, Cxcl10, Cxcl11, Cxcl12, Cxcl14, Cxcl15, Cxcl16, Cxcl2, Cxcl3, Cxcl5,
Cxcl9, Cxcr2, Cxcr4, Cxcr5, Cxcr6, Cxxc1, Cxxc4, Cxxc5, Cyb561, Cyb561a3, Cyb561d1, Cyb561d2, Cyb5a, Cyb5b, Cyb5d1, Cyb5d2, Cyb5r1, Cyb5r2, Cyb5r3, Cyb5r4, Cyb5rl, Cyba, Cybb, Cybc1, Cybrd1,
Cyc1, Cycs, Cyct, Cyfip1, Cyfip2, Cygb, Cyhr1, Cyld, Cym, Cyp11a1, Cyp17a1, Cyp1a1, Cyp1a2, Cyp1b1, Cyp20a1, Cyp21a1, Cyp24a1, Cyp26a1, Cyp26b1, Cyp26c1, Cyp27a1, Cyp2c37, Cyp2c70, Cyp2d10, Cyp2d22,
Cyp2g1, Cyp2j11, Cyp2j13, Cyp2j6, Cyp2j9, Cyp2r1, Cyp2s1, Cyp2u1, Cyp2w1, Cyp39a1, Cyp3a13, Cyp3a57, Cyp46a1, Cyp4a14, Cyp4a30b, Cyp4b1, Cyp4f13, Cyp4f14, Cyp4f16, Cyp4f17, Cyp4f37, Cyp4v3, Cyp4x1, Cyp51, Cyp7b1,
Cypt3, Cyren, Cyria, Cyrib, Cys1, Cysltr2, Cysrt1, Cystm1, Cyth1, Cyth2, Cyth3, Cyth4, Cytip, Cytl1, Cyyr1, Czib, D030025P21Rik, D130043K22Rik, D16Ertd472e, D17H6S53E, D2hgdh, D330020A13Rik, D3Ertd751e, D430019H16Rik, D430041D05Rik,
D5Ertd579e, D630036H23Rik, D630039A03Rik, D630045J12Rik, D7Ertd443e, D8Ertd738e, D930020B18Rik, D930048N14Rik, Daam1, Daam2, Dab1, Dab2, Dab2ip, Dach1, Dach2, Dact1, Dact2, Dact3, Dad1, Dag1, Dagla, Daglb, Dalrd3, Dao, Dap,
Dap3, Dapk1, Dapk2, Dapk3, Dapl1, Dapp1, Dars1, Dars2, Daw1, Daxx, Dazap1, Dazap2, Dazl, Dbf4, Dbh, Dbi, Dbil5, Dbn1, Dbndd1, Dbndd2, Dbnl, Dbp, Dbpht2, Dbr1, Dbt,
Dbx1, Dcaf1, Dcaf10, Dcaf11, Dcaf12, Dcaf12l1, Dcaf13, Dcaf15, Dcaf17, Dcaf4, Dcaf5, Dcaf6, Dcaf7, Dcaf8, Dcakd, Dcbld1, Dcbld2, Dcdc2a, Dcdc2b, Dcdc2c, Dchs1, Dchs2, Dck, Dclk1, Dclk2,
Dclk3, Dclre1a, Dclre1b, Dclre1c, Dcn, Dcp1a, Dcp1b, Dcp2, Dcph1, Dcps, Dcst1, Dct, Dctd, Dctn1, Dctn2, Dctn3, Dctn4, Dctn5, Dctn6, Dctpp1, Dcun1d1, Dcun1d2, Dcun1d3, Dcun1d4, Dcun1d5,
Dcxr, Dda1, Ddah1, Ddah2, Ddb1, Ddb2, Ddc, Ddhd1, Ddhd2, Ddi1, Ddi2, Ddias, Ddit3, Ddit4, Ddit4l, Ddn, Ddo, Ddost, Ddr1, Ddr2, Ddrgk1, Ddt, Ddx1, Ddx10, Ddx11,
Ddx17, Ddx18, Ddx19a, Ddx19b, Ddx20, Ddx21, Ddx23, Ddx24, Ddx25, Ddx27, Ddx31, Ddx39a, Ddx39b, Ddx3x, Ddx3y, Ddx4, Ddx41, Ddx42, Ddx43, Ddx46, Ddx47, Ddx49, Ddx50, Ddx51, Ddx52,
Ddx54, Ddx55, Ddx56, Ddx59, Ddx6, Ddx60, Deaf1, Decr1, Decr2, Dedd, Dedd2, Def6, Def8, Defb15, Defb23, Defb25, Defb26, Defb28, Defb30, Defb33, Defb36, Defb40, Defb42, Defb43, Defb48,
Defb51, Degs1, Degs1l, Degs2, Dek, Dele1, Dennd10, Dennd11, Dennd1a, Dennd1b, Dennd1c, Dennd2a, Dennd2b, Dennd2c, Dennd2d, Dennd3, Dennd4a, Dennd4b, Dennd4c, Dennd5a, Dennd5b, Dennd6a, Dennd6b, Denr, Depdc1a,
Depdc1b, Depdc5, Depdc7, Depp1, Deptor, Dera, Derl1, Derl2, Derl3, Derpc, Des, Desi1, Desi2, Det1, Deup1, Dexi, Dffa, Dffb, Dgat1, Dgat2, Dgat2l6, Dgcr2, Dgcr6, Dgcr8, Dgka,
Dgkd, Dgke, Dgkg, Dgkh, Dgki, Dgkk, Dgkq, Dgkz, Dglucy, Dguok, Dhcr24, Dhcr7, Dhdds, Dhdh, Dhfr, Dhh, Dhodh, Dhps, Dhrs1, Dhrs11, Dhrs13, Dhrs2, Dhrs3, Dhrs4, Dhrs7,
Dhrs7b, Dhrs9, Dhtkd1, Dhx15, Dhx16, Dhx29, Dhx30, Dhx32, Dhx33, Dhx34, Dhx35, Dhx36, Dhx37, Dhx38, Dhx40, Dhx57, Dhx58, Dhx8, Dhx9, Diablo, Diaph1, Diaph2, Diaph3, Dicer1, Dido1,
Dimt1, Dio2, Dio3, Dip2a, Dip2b, Dip2c, Dipk1a, Dipk1b, Dipk1c, Dipk2a, Dipk2b, Diras1, Diras2, Dis3, Dis3l, Dis3l2, Disc1, Disp1, Disp2, Disp3, Dixdc1, Dkc1, Dkk2, Dkk3, Dkkl1,
Dlat, Dlc1, Dld, Dlec1, Dleu7, Dlg1, Dlg2, Dlg3, Dlg4, Dlg5, Dlgap1, Dlgap2, Dlgap3, Dlgap4, Dlgap5, Dlk1, Dlk2, Dll1, Dll3, Dll4, Dlst, Dlx1, Dlx2, Dlx4, Dlx5,
Dlx6, Dmac1, Dmac2, Dmac2l, Dmap1, Dmbx1, Dmc1, Dmd, Dmgdh, Dmkn, Dmp1, Dmpk, Dmrt2, Dmrt3, Dmrta1, Dmrta2, Dmrtb1, Dmrtc2, Dmtf1, Dmtn, Dmwd, Dmxl1, Dmxl2, Dna2, Dnaaf1,
Dnaaf10, Dnaaf11, Dnaaf19, Dnaaf2, Dnaaf3, Dnaaf4, Dnaaf5, Dnaaf6, Dnaaf8, Dnah1, Dnah10, Dnah11, Dnah12, Dnah14, Dnah17, Dnah2, Dnah3, Dnah6, Dnah7a, Dnah7b, Dnah7c, Dnah8, Dnah9, Dnai1, Dnai2,
Dnai3, Dnai4, Dnai7, Dnaja1, Dnaja2, Dnaja3, Dnaja4, Dnajb1, Dnajb11, Dnajb12, Dnajb13, Dnajb14, Dnajb2, Dnajb3, Dnajb4, Dnajb5, Dnajb6, Dnajb8, Dnajb9, Dnajc1, Dnajc10, Dnajc11, Dnajc12, Dnajc13, Dnajc14,
Dnajc15, Dnajc16, Dnajc17, Dnajc18, Dnajc19, Dnajc2, Dnajc21, Dnajc22, Dnajc24, Dnajc25, Dnajc27, Dnajc28, Dnajc3, Dnajc30, Dnajc4, Dnajc5, Dnajc5g, Dnajc6, Dnajc7, Dnajc8, Dnajc9, Dnal1, Dnal4, Dnali1, Dnase1l1,
Dnase1l2, Dnase1l3, Dnase2a, Dnase2b, Dnd1, Dner, Dnhd1, Dnlz, Dnm1, Dnm1l, Dnm2, Dnm3, Dnmbp, Dnmt1, Dnmt3a, Dnmt3b, Dnmt3l, Dnpep, Dnph1, Dntt, Dnttip1, Dnttip2, Doc2a, Doc2b, Doc2g,
Dock1, Dock10, Dock11, Dock2, Dock3, Dock4, Dock5, Dock6, Dock7, Dock8, Dock9, Dohh, Dok1, Dok2, Dok3, Dok4, Dok5, Dok6, Dok7, Dolk, Dolpp1, Donson, Dop1a, Dop1b, Dot1l,
Dpagt1, Dpcd, Dpep1, Dpep2, Dpep3, Dpf1, Dpf2, Dpf3, Dph1, Dph2, Dph3, Dph5, Dph6, Dph7, Dpm1, Dpm2, Dpm3, Dpp10, Dpp3, Dpp4, Dpp6, Dpp7, Dpp8, Dpp9, Dppa3,
Dpy19l1, Dpy19l2, Dpy19l3, Dpy19l4, Dpy30, Dpyd, Dpys, Dpysl2, Dpysl3, Dpysl5, Dqx1, Dr1, Dram1, Dram2, Drap1, Draxin, Drc1, Drc10, Drc11, Drc12, Drc2, Drc3, Drc4, Drc5, Drc7,
Drc8, Drd1, Drd2, Drd4, Drd5, Drg1, Drg2, Drgx, Drosha, Drp2, Dsc3, Dscam, Dscaml1, Dscc1, Dse, Dsel, Dsg1b, Dsg2, Dsg3, Dsn1, Dsp, Dst, Dstn, Dstyk, Dtd1,
Dtd2, Dtl, Dtna, Dtnb, Dtnbp1, Dtwd1, Dtwd2, Dtx1, Dtx2, Dtx3, Dtx3l, Dtx4, Dtymk, Duox1, Duox2, Duoxa1, Duoxa2, Dus1l, Dus2, Dus3l, Dus4l, Dusp1, Dusp10, Dusp11, Dusp12,
Dusp13, Dusp14, Dusp15, Dusp16, Dusp18, Dusp19, Dusp2, Dusp22, Dusp23, Dusp26, Dusp28, Dusp29, Dusp3, Dusp4, Dusp5, Dusp6, Dusp7, Dusp8, Dusp9, Dut, Dux, Duxf4, Dvl1, Dvl2, Dvl3,
Dxo, Dydc1, Dym, Dynap, Dync1h1, Dync1i1, Dync1i2, Dync1li1, Dync1li2, Dync2h1, Dync2i1, Dync2li1, Dynll1, Dynll2, Dynlrb1, Dynlrb2, Dynlt1, Dynlt2b, Dynlt3, Dynlt4, Dynlt5, Dyrk1a, Dyrk1b, Dyrk2, Dyrk3,
Dyrk4, Dysf, Dytn, Dzank1, Dzip1, Dzip1l, Dzip3, E030018B13Rik, E030025P04Rik, E030030I06Rik, E130114P18Rik, E130116L18Rik, E130208F15Rik, E230025N22Rik, E2f1, E2f2, E2f3, E2f4, E2f5, E2f6, E2f7, E2f8, E4f1, Eaf1, Eaf2,
Eapp, Ear6, Ears2, Ebag9, Ebf1, Ebf2, Ebf3, Ebf4, Ebi3, Ebna1bp2, Ebp, Ebpl, Ecd, Ece1, Ece2, Ecel1, Ech1, Echdc1, Echdc2, Echdc3, Echs1, Eci1, Eci2, Eci3, Ecm1,
Ecm2, Ecpas, Ecrg4, Ecscr, Ecsit, Ect2, Ect2l, Eda, Eda2r, Edar, Edaradd, Edc3, Edc4, Eddm3b, Edem1, Edem2, Edem3, Edf1, Edil3, Edn1, Edn3, Ednra, Ednrb, Edrf1, Eea1,
Eed, Eef1a1, Eef1akmt1, Eef1akmt2, Eef1akmt3, Eef1akmt4, Eef1b2, Eef1d, Eef1e1, Eef1g, Eef2, Eef2k, Eef2kmt, Eefsec, Eeig1, Eeig2, Eepd1, Efcab10, Efcab11, Efcab12, Efcab14, Efcab15, Efcab3, Efcab5, Efcab6,
Efcab7, Efcab8, Efcab9, Efcc1, Efemp1, Efemp2, Efhb, Efhc1, Efhc2, Efhd1, Efhd2, Efl1, Efna1, Efna2, Efna3, Efna4, Efna5, Efnb1, Efnb2, Efnb3, Efr3a, Efr3b, Efs, Eftud2, Egf,
Egfem1, Egfl6, Egfl7, Egflam, Egfr, Egln1, Egln2, Egln3, Egr1, Egr2, Egr3, Egr4, Ehbp1, Ehbp1l1, Ehd1, Ehd2, Ehd3, Ehd4, Ehf, Ehhadh, Ehmt1, Ehmt2, Ei24, Eid1, Eid2,
Eid2b, Eif1, Eif1a, Eif1ad, Eif1ad10, Eif1ad14, Eif1ad7, Eif1ax, Eif1b, Eif2a, Eif2ak1, Eif2ak2, Eif2ak3, Eif2ak4, Eif2b1, Eif2b2, Eif2b3, Eif2b4, Eif2b5, Eif2d, Eif2s1, Eif2s2, Eif2s3x, Eif2s3y, Eif3a,
Eif3b, Eif3c, Eif3d, Eif3e, Eif3f, Eif3g, Eif3h, Eif3i, Eif3j1, Eif3j2, Eif3k, Eif3l, Eif3m, Eif4a1, Eif4a2, Eif4a3, Eif4a3l1, Eif4b, Eif4e, Eif4e1b, Eif4e2, Eif4e3, Eif4ebp1, Eif4ebp2, Eif4ebp3,
Eif4enif1, Eif4g1, Eif4g2, Eif4g3, Eif4h, Eif5, Eif5a, Eif5a2, Eif5b, Eif6, Eipr1, Elac1, Elac2, Elane, Elapor1, Elapor2, Elavl1, Elavl2, Elavl3, Elavl4, Elf1, Elf2, Elf3, Elf4, Elf5,
Elfn1, Elfn2, Elk1, Elk3, Elk4, Ell, Ell2, Ell3, Elmo1, Elmo2, Elmo3, Elmod1, Elmod2, Elmod3, Eln, Eloa, Elob, Elobl, Eloc, Elof1, Elovl1, Elovl2, Elovl3, Elovl4, Elovl5,
Elovl6, Elovl7, Elp1, Elp2, Elp3, Elp4, Elp5, Elp6, Emb, Emc1, Emc10, Emc2, Emc3, Emc4, Emc6, Emc7, Emc8, Emc9, Emd, Eme1, Eme2, Emg1, Emid1, Emilin1, Emilin2,
Emilin3, Eml1, Eml2, Eml3, Eml4, Eml5, Eml6, Emp1, Emp2, Emp3, Emsy, Emx2, En1, En2, Enah, Enam, Enc1, Endod1, Endog, Endou, Endov, Eng, Engase, Enho, Enkd1,
Enkur, Eno1, Eno2, Eno3, Eno4, Enoph1, Enox1, Enox2, Enpep, Enpp1, Enpp2, Enpp3, Enpp4, Enpp5, Enpp6, Ensa, Enthd1, Entpd1, Entpd2, Entpd3, Entpd5, Entpd6, Entpd7, Entpd8, Entr1,
Entrep1, Entrep2, Entrep3, Eny2, Eogt, Eomes, Ep300, Ep400, Epas1, Epb41, Epb41l1, Epb41l2, Epb41l3, Epb41l4a, Epb41l4b, Epb41l5, Epb42, Epc1, Epc2, Epcam, Epdr1, Epg5, Epha1, Epha10, Epha2,
Epha3, Epha4, Epha5, Epha6, Epha7, Epha8, Ephb1, Ephb2, Ephb3, Ephb4, Ephb6, Ephx1, Ephx2, Ephx3, Ephx4, Epm2a, Epm2aip1, Epn1, Epn2, Epn3, Epo, Epop, Epor, Eprs1, Eps15,
Eps15l1, Eps8, Eps8l1, Eps8l2, Epsti1, Eral1, Erap1, Erbb2, Erbb3, Erbb4, Erbin, Erc1, Erc2, Ercc1, Ercc2, Ercc3, Ercc4, Ercc5, Ercc6, Ercc6l, Ercc6l2, Ercc8, Ereg, Erfe, Erg,
Erg28, Ergic1, Ergic2, Ergic3, Erh, Eri1, Eri2, Eri3, Erich1, Erich2, Erich3, Erich5, Erich6, Erich6b, Erlec1, Erlin1, Erlin2, Erln, Ermap, Ermard, Ermardl1, Ermardl2, Ermp1, Ern1, Ern2,
Ero1a, Ero1b, Erp27, Erp29, Erp44, Errfi1, Erv3, Esam, Esco1, Esco2, Esd, Esf1, Esm1, Espl1, Espn, Espnl, Esr1, Esr2, Esrp1, Esrp2, Esrra, Esrrb, Esrrg, Ess2, Esyt1,
Esyt2, Esyt3, Etaa1, Etf1, Etfa, Etfb, Etfbkmt, Etfdh, Etfrf1, Ethe1, Etl4, Etnk1, Etnk2, Ets1, Ets2, Etv1, Etv2, Etv3, Etv4, Etv5, Etv6, Eva1a, Eva1b, Eva1c, Evc,
Evc2, Evi2a, Evi2b, Evi5, Evi5l, Evl, Evpl, Evx1, Ewsr1, Exd1, Exd2, Exo1, Exo5, Exoc1, Exoc1l, Exoc2, Exoc3, Exoc3l, Exoc3l2, Exoc3l4, Exoc4, Exoc5, Exoc6, Exoc6b, Exoc7,
Exoc8, Exog, Exosc1, Exosc10, Exosc2, Exosc3, Exosc4, Exosc5, Exosc7, Exosc8, Exosc9, Exph5, Ext1, Ext2, Extl1, Extl2, Extl3, Eya1, Eya2, Eya3, Eya4, Ezh1, Ezh2, Ezhip, Ezr,
F10, F11r, F12, F13a1, F2, F2r, F2rl1, F2rl3, F3, F5, F7, F8, F830016B08Rik, F8a, F930015N05Rik, F930017D23Rik, Fa2h, Faah, Faap100, Faap20, Faap24, Fabp12, Fabp3, Fabp4, Fabp5,
Fadd, Fads1, Fads2, Fads3, Fads6, Faf1, Faf2, Fah, Fahd1, Fahd2a, Faim, Faiml, Fam107a, Fam107b, Fam110a, Fam110b, Fam110c, Fam110d, Fam111a, Fam114a1, Fam114a2, Fam117a, Fam117b, Fam120a, Fam120b,
Fam120c, Fam124a, Fam124b, Fam131a, Fam131b, Fam131c, Fam133b, Fam135a, Fam135b, Fam13a, Fam13b, Fam13c, Fam149a, Fam149b, Fam151a, Fam151b, Fam161a, Fam161b, Fam162a, Fam162b, Fam163a, Fam163b, Fam167a, Fam167b, Fam168a,
Fam168b, Fam169a, Fam169b, Fam171a1, Fam171a2, Fam171b, Fam174a, Fam174b, Fam174c, Fam178b, Fam180a, Fam181a, Fam181b, Fam184a, Fam184b, Fam185a, Fam186a, Fam186b, Fam187b, Fam193a, Fam193b, Fam199x, Fam204a, Fam209, Fam20a,
Fam20b, Fam20c, Fam216a, Fam217b, Fam219a, Fam219b, Fam220a, Fam221a, Fam221b, Fam222a, Fam222b, Fam227a, Fam227b, Fam228a, Fam228b, Fam229a, Fam229b, Fam234a, Fam234b, Fam240a, Fam240b, Fam241a, Fam241b, Fam243, Fam25a,
Fam32a, Fam3a, Fam3b, Fam3c, Fam43a, Fam43b, Fam47e, Fam50a, Fam50b, Fam53a, Fam53b, Fam53c, Fam72a, Fam76a, Fam76b, Fam78a, Fam78b, Fam81a, Fam89a, Fam89b, Fam8a1, Fam90a1b, Fam91a1, Fam98a, Fam98b,
Fam98c, Fan1, Fanca, Fancb, Fancc, Fancd2, Fancd2os, Fance, Fancf, Fancg, Fanci, Fancl, Fancm, Fank1, Fap, Far1, Far2, Farp1, Farp2, Fars2, Farsa, Farsb, Fas, Fasl, Fasn,
Fastk, Fastkd1, Fastkd2, Fastkd3, Fastkd5, Fat1, Fat4, Fau, Faxc, Faxdc2, Fbf1, Fbh1, Fbl, Fblim1, Fbll1, Fbln1, Fbln2, Fbln5, Fbln7, Fbn1, Fbn2, Fbp1, Fbrs, Fbrsl1, Fbxl12,
Fbxl13, Fbxl14, Fbxl15, Fbxl16, Fbxl17, Fbxl18, Fbxl19, Fbxl2, Fbxl20, Fbxl21, Fbxl3, Fbxl4, Fbxl5, Fbxl6, Fbxl7, Fbxl8, Fbxl9, Fbxo10, Fbxo11, Fbxo15, Fbxo16, Fbxo17, Fbxo2, Fbxo21, Fbxo22,
Fbxo24, Fbxo25, Fbxo27, Fbxo28, Fbxo3, Fbxo30, Fbxo31, Fbxo32, Fbxo33, Fbxo34, Fbxo36, Fbxo38, Fbxo39, Fbxo4, Fbxo40, Fbxo41, Fbxo42, Fbxo43, Fbxo44, Fbxo45, Fbxo46, Fbxo47, Fbxo48, Fbxo5, Fbxo6,
Fbxo7, Fbxo8, Fbxo9, Fbxw10, Fbxw11, Fbxw17, Fbxw2, Fbxw21, Fbxw4, Fbxw5, Fbxw7, Fbxw8, Fbxw9, Fcer1a, Fcer1g, Fcf1, Fcgbp, Fcgr1, Fcgr2b, Fcgr3, Fcgr4, Fcgrt, Fcho1, Fcho2, Fchsd1,
Fchsd2, Fcmr, Fcna, Fcnb, Fcor, Fcrl1, Fcrl2, Fcrl5, Fcrla, Fcrlb, Fcsk, Fdft1, Fdps, Fdx1, Fdx2, Fdxacb1, Fdxr, Fech, Fem1a, Fem1b, Fem1c, Fen1, Fer, Fer1l4, Fer1l6,
Fermt2, Fermt3, Ferry3, Fes, Fetub, Fev, Fez1, Fez2, Fezf1, Fezf2, Ffar2, Ffar4, Fgb, Fgd1, Fgd2, Fgd3, Fgd4, Fgd5, Fgd6, Fgf1, Fgf10, Fgf11, Fgf12, Fgf13, Fgf14,
Fgf15, Fgf16, Fgf17, Fgf18, Fgf2, Fgf20, Fgf21, Fgf22, Fgf23, Fgf3, Fgf4, Fgf5, Fgf7, Fgf8, Fgf9, Fgfbp3, Fgfr1, Fgfr1op2, Fgfr2, Fgfr3, Fgfrl1, Fggy, Fgl2, Fgr, Fh1,
Fhad1, Fhdc1, Fhip1a, Fhip1b, Fhip2a, Fhip2b, Fhit, Fhl1, Fhl2, Fhl3, Fhl4, Fhl5, Fhod1, Fhod3, Fibcd1, Fibp, Ficd, Fig4, Figla, Fign, Fignl1, Fignl2, Filip1, Filip1l, Fimp1,
Fip1l1, Fis1, Fitm1, Fitm2, Fiz1, Fkbp10, Fkbp11, Fkbp14, Fkbp15, Fkbp1a, Fkbp1b, Fkbp2, Fkbp3, Fkbp4, Fkbp5, Fkbp6, Fkbp7, Fkbp8, Fkbp9, Fkbpl, Fkrp, Fktn, Flacc1, Flad1, Flcn,
Flg, Fli1, Flii, Flna, Flnb, Flnc, Flot1, Flot2, Flrt2, Flrt3, Flt1, Flt3, Flt3l, Flt4, Flvcr1, Flvcr2, Flywch1, Flywch2, Fmc1, Fmn1, Fmn2, Fmnl1, Fmnl2, Fmnl3, Fmo1,
Fmo2, Fmo4, Fmo5, Fmo6, Fmo9, Fmr1, Fn1, Fn3k, Fn3krp, Fnbp1, Fnbp1l, Fnbp4, Fndc1, Fndc10, Fndc11, Fndc3a, Fndc3b, Fndc3c1, Fndc4, Fndc5, Fndc7, Fndc8, Fndc9, Fnip1, Fnip2,
Fnta, Fntb, Focad, Folr1, Fos, Fosb, Fosl1, Fosl2, Foxa1, Foxa2, Foxa3, Foxb1, Foxb2, Foxc1, Foxc2, Foxd1, Foxd2, Foxe1, Foxe3, Foxf1, Foxf2, Foxh1, Foxi1, Foxi3, Foxj1,
Foxj2, Foxj3, Foxk1, Foxk2, Foxl1, Foxl2, Foxl3, Foxm1, Foxn1, Foxn2, Foxn3, Foxn4, Foxo1, Foxo3, Foxo4, Foxo6, Foxp1, Foxp2, Foxp3, Foxp4, Foxq1, Foxr1, Foxred1, Foxred2, Foxs1,
Fpgs, Fpgt, Fpr3, Fra10ac1, Fras1, Frat1, Frat2, Frem1, Frem2, Frem3, Frg1, Frg2f1, Frk, Frmd3, Frmd4a, Frmd4b, Frmd5, Frmd6, Frmd7, Frmd8, Frmpd1, Frmpd4, Frrs1, Frrs1l, Frs2,
Frs3, Fry, Fryl, Frzb, Fsbp, Fscn1, Fscn2, Fscn3, Fsd1, Fsd1l, Fshr, Fsip1, Fsip2, Fst, Fstl1, Fstl3, Fstl4, Fstl5, Ftcd, Ftdc1, Fth1, Ftl1, Fto, Ftsj1, Ftsj3,
Fubp1, Fubp3, Fuca1, Fuca2, Fundc1, Fundc2, Fuom, Furin, Fus, Fut1, Fut10, Fut2, Fut2b, Fut4, Fut7, Fut8, Fut9, Fuz, Fv1, Fxn, Fxr1, Fxr2, Fxyd1, Fxyd2, Fxyd3,
Fxyd4, Fxyd5, Fxyd6, Fxyd7, Fyb1, Fyb2, Fyco1, Fyn, Fyttd1, Fzd1, Fzd10, Fzd2, Fzd3, Fzd4, Fzd5, Fzd6, Fzd7, Fzd8, Fzd9, Fzr1, G0s2, G2e3, G3bp1, G3bp2, G430095P16Rik,
G6pc1, G6pc2, G6pc3, G6pdx, Gaa, Gab1, Gab2, Gab3, Gabarap, Gabarapl1, Gabarapl2, Gabbr1, Gabbr2, Gabpa, Gabpb1, Gabpb2, Gabra1, Gabra2, Gabra4, Gabra5, Gabrb1, Gabrb3, Gabre, Gabrg1, Gabrg2,
Gabrg3, Gabrq, Gabrr2, Gad1, Gad2, Gadd45a, Gadd45b, Gadd45g, Gadl1, Gak, Gal, Gal3st1, Gal3st3, Galc, Gale, Galk1, Galk2, Galm, Galns, Galnt1, Galnt10, Galnt11, Galnt12, Galnt13, Galnt14,
Galnt16, Galnt17, Galnt18, Galnt2, Galnt3, Galnt4, Galnt5, Galnt6, Galnt7, Galnt9, Galntl5, Galp, Galr1, Galr2, Galr3, Galt, Gamt, Gan, Ganab, Ganc, Gap43, Gapdh, Gapdhs, Gapt, Gapvd1,
Gar1, Garem1, Garem2, Garin1a, Garin1b, Garin3, Garin4, Garin5a, Garnl3, Garre1, Gars1, Gart, Gas1, Gas2, Gas2l1, Gas2l3, Gas6, Gas7, Gask1a, Gask1b, Gast, Gata1, Gata2, Gata3, Gata3os,
Gata3un, Gata4, Gata5, Gata6, Gatad1, Gatad2a, Gatad2b, Gatb, Gatc, Gatd1, Gatd3a, Gatm, Gba1, Gba2, Gbe1, Gbf1, Gbgt1, Gbp10, Gbp11, Gbp2, Gbp2b, Gbp4, Gbp5, Gbp6, Gbp7,
Gbp8, Gbp9, Gbx1, Gbx2, Gca, Gcat, Gcc1, Gcc2, Gcdh, Gcfc2, Gcg, Gcgr, Gch1, Gchfr, Gck, Gckr, Gclc, Gclm, Gcn1, Gcnt1, Gcnt2, Gcnt4, Gcnt7, Gcsam, Gcsh,
Gda, Gdap1, Gdap1l1, Gdap2, Gde1, Gdf1, Gdf10, Gdf11, Gdf15, Gdf3, Gdf5, Gdf6, Gdf7, Gdf9, Gdi1, Gdi2, Gdnf, Gdpd1, Gdpd2, Gdpd3, Gdpd4, Gdpd5, Gdpgp1, Gem, Gemin2,
Gemin4, Gemin5, Gemin6, Gemin7, Gemin8, Gen1, Get1, Get3, Get4, Gfap, Gfer, Gfi1b, Gfm1, Gfm2, Gfod1, Gfod2, Gfpt1, Gfpt2, Gfra1, Gfra2, Gfra3, Gfra4, Gfus, Gga1, Gga2,
Gga3, Ggact, Ggct, Ggcx, Ggh, Ggn, Ggnbp1, Ggnbp2, Ggps1, Ggt1, Ggt5, Ggt6, Ggt7, Ggta1, Gh, Ghdc, Ghitm, Ghr, Ghrh, Ghsr, Gid4, Gid8, Gigyf1, Gigyf2, Gimap1,
Gimap3, Gimap4, Gimap5, Gimap6, Gimap7, Gimap8, Gimap9, Gin1, Ginm1, Gins1, Gins2, Gins3, Gins4, Gip, Gipc1, Gipc2, Gipc3, Gipr, Git1, Git2, Gja1, Gja3, Gja4, Gja5, Gjb2,
Gjb3, Gjb4, Gjb6, Gjc1, Gjc2, Gjd2, Gk, Gk5, Gkap1, Gla, Glb1, Glb1l, Glb1l2, Glcci1, Glce, Gldn, Gle1, Glg1, Gli1, Gli2, Gli3, Glipr1, Glipr1l1, Glipr1l2, Glipr2,
Glis1, Glis2, Glis3, Glmn, Glmp, Glo1, Glod4, Glp1r, Glp2r, Glra1, Glrb, Glrp1, Glrx, Glrx2, Glrx3, Glrx5, Gls, Gls2, Glt1d1, Glt28d2, Glt6d1, Glt6d2, Glt8d1, Glt8d2, Gltd3,
Gltp, Gltpd2, Glud1, Glul, Glyr1, Gm10032, Gm10135, Gm10153, Gm10160, Gm10188, Gm10190, Gm10217, Gm10277, Gm10295, Gm10300, Gm10306, Gm10308, Gm10337, Gm10382, Gm10384, Gm10392, Gm10401, Gm10406, Gm10428, Gm10447,
Gm10521, Gm10549, Gm10604, Gm10642, Gm10643, Gm10644, Gm10645, Gm10699, Gm10715, Gm10717, Gm10718, Gm10719, Gm10720, Gm10722, Gm10750, Gm10762, Gm10775, Gm10778, Gm10782, Gm10797, Gm10800, Gm10801, Gm10803, Gm10837, Gm10840,
Gm10842, Gm10912, Gm10941, Gm10959, Gm10961, Gm10964, Gm10999, Gm11027, Gm11042, Gm11084, Gm11099, Gm1110, Gm11111, Gm11149, Gm11168, Gm11172, Gm11175, Gm11214, Gm11541, Gm11627, Gm11733, Gm11939, Gm11983, Gm11992, Gm12185,
Gm12258, Gm12728, Gm12830, Gm12887, Gm13090, Gm13199, Gm13275, Gm13278, Gm13283, Gm13547, Gm136, Gm13889, Gm14137, Gm14190, Gm14214, Gm14305, Gm14322, Gm14325, Gm14326, Gm14393, Gm14399, Gm14401, Gm14403, Gm14410, Gm14412,
Gm14418, Gm14443, Gm14496, Gm14548, Gm15013, Gm15217, Gm15446, Gm15517, Gm15557, Gm15737, Gm1587, Gm16181, Gm16253, Gm17268, Gm17324, Gm17349, Gm17374, Gm17416, Gm17490, Gm17535, Gm17571, Gm17720, Gm19345, Gm19426, Gm19684,
Gm20379, Gm20390, Gm20403, Gm20422, Gm20431, Gm20441, Gm20449, Gm20458, Gm20479, Gm20489, Gm20503, Gm20517, Gm20518, Gm20521, Gm20532, Gm20537, Gm20661, Gm20662, Gm20683, Gm20695, Gm20696, Gm20708, Gm20715, Gm20721, Gm21060,
Gm21411, Gm21738, Gm21836, Gm21863, Gm21886, Gm21954, Gm21961, Gm21969, Gm21972, Gm21974, Gm21981, Gm21985, Gm21992, Gm2237, Gm26566, Gm26596, Gm266, Gm26620, Gm2663, Gm26920, Gm26938, Gm26965, Gm27021, Gm27029, Gm28036,
Gm28041, Gm28042, Gm28043, Gm28044, Gm28047, Gm28051, Gm28053, Gm28305, Gm28308, Gm28539, Gm28557, Gm28778, Gm2897, Gm29094, Gm29133, Gm29394, Gm29427, Gm2956, Gm29609, Gm2974, Gm2a, Gm3086, Gm3164, Gm3248, Gm3336,
Gm3411, Gm3468, Gm3604, Gm3625, Gm3646, Gm3667, Gm37240, Gm37388, Gm3739, Gm37988, Gm38392, Gm4131, Gm42669, Gm42674, Gm42688, Gm42791, Gm42878, Gm42906, Gm42957, Gm43191, Gm43302, Gm43517, Gm43552, Gm43720, Gm43738,
Gm44503, Gm4707, Gm4779, Gm4791, Gm4792, Gm4841, Gm4847, Gm4861, Gm49342, Gm49486, Gm49948, Gm5089, Gm5111, Gm5113, Gm5134, Gm5141, Gm5148, Gm5269, Gm527, Gm5431, Gm5444, Gm5447, Gm5464, Gm5468, Gm5475,
Gm5617, Gm5627, Gm6034, Gm6133, Gm614, Gm6569, Gm6658, Gm6871, Gm6899, Gm7008, Gm7276, Gm7694, Gm8108, Gm8113, Gm8206, Gm826, Gm8281, Gm8369, Gm973, Gm9747, Gm9776, Gm9821, Gm9837, Gm9903, Gm9922,
Gm9925, Gm9936, Gm9945, Gm9949, Gm9955, Gm9956, Gm9958, Gm9978, Gm9996, Gmcl1, Gmds, Gmeb1, Gmeb2, Gmfb, Gmfg, Gmip, Gmnn, Gmppa, Gmppb, Gmpr, Gmpr2, Gmps, Gna11, Gna12, Gna13,
Gna14, Gna15, Gnai1, Gnai2, Gnai3, Gnal, Gnao1, Gnaq, Gnas, Gnat1, Gnat2, Gnat3, Gnaz, Gnb1, Gnb1l, Gnb2, Gnb3, Gnb4, Gnb5, Gne, Gng10, Gng11, Gng12, Gng13, Gng14,
Gng2, Gng3, Gng4, Gng5, Gng7, Gng8, Gngt2, Gnl1, Gnl2, Gnl3, Gnl3l, Gnmt, Gnpat, Gnpda1, Gnpda2, Gnpnat1, Gnptab, Gnptg, Gnrhr, Gns, Golga1, Golga2, Golga3, Golga4, Golga5,
Golga7, Golga7b, Golgb1, Golim4, Golm1, Golm2, Golph3, Golph3l, Golt1a, Golt1b, Gon4l, Gon7, Gopc, Gorab, Gorasp1, Gorasp2, Gosr1, Gosr2, Got1, Got1l1, Got2, Gp1ba, Gp1bb, Gp5, Gp9,
Gpa33, Gpaa1, Gpalpp1, Gpam, Gpank1, Gpat2, Gpat3, Gpat4, Gpatch1, Gpatch11, Gpatch2, Gpatch2l, Gpatch3, Gpatch4, Gpatch8, Gpbar1, Gpbp1, Gpbp1l1, Gpc1, Gpc2, Gpc3, Gpc4, Gpc5, Gpc6, Gpcpd1,
Gpd1, Gpd1l, Gpd2, Gper1, Gpha2, Gphn, Gphr, Gpi1, Gpkow, Gpld1, Gpm6a, Gpm6b, Gpn1, Gpn2, Gpn3, Gpnmb, Gpr101, Gpr107, Gpr108, Gpr12, Gpr132, Gpr135, Gpr137, Gpr137b, Gpr137c,
Gpr139, Gpr141, Gpr143, Gpr146, Gpr149, Gpr15, Gpr150, Gpr152, Gpr153, Gpr155, Gpr156, Gpr157, Gpr158, Gpr15lg, Gpr160, Gpr162, Gpr17, Gpr171, Gpr174, Gpr176, Gpr18, Gpr180, Gpr183, Gpr19, Gpr20,
Gpr21, Gpr25, Gpr27, Gpr3, Gpr33, Gpr34, Gpr35, Gpr37, Gpr37l1, Gpr39, Gpr4, Gpr45, Gpr55, Gpr6, Gpr61, Gpr63, Gpr65, Gpr68, Gpr75, Gpr83, Gpr84, Gpr85, Gpr88, Gprasp1, Gprasp2,
Gprasp3, Gprc5a, Gprc5b, Gprc5c, Gprin1, Gprin2, Gprin3, Gps1, Gps2, Gpsm1, Gpsm2, Gpsm3, Gpt, Gpt2, Gpx1, Gpx2, Gpx3, Gpx4, Gpx6, Gpx7, Gpx8, Gramd1a, Gramd1b, Gramd1c, Gramd2a,
Gramd2b, Gramd4, Grap, Grap2, Grb10, Grb14, Grb2, Grb7, Grcc10, Greb1, Greb1l, Grem1, Grem2, Grep1, Grhl1, Grhl2, Grhl3, Grhpr, Gria1, Gria2, Gria3, Gria4, Grid1, Grid2, Grid2ip,
Grifin, Grik2, Grik3, Grik4, Grik5, Grin1, Grin2a, Grin2b, Grin2c, Grin2d, Grin3a, Grin3b, Grina, Grip1, Grip2, Gripap1, Grk1, Grk2, Grk3, Grk4, Grk5, Grk6, Grm1, Grm2, Grm3,
Grm4, Grm6, Grm8, Grn, Grpel1, Grpel2, Grsf1, Grtp1, Grwd1, Gsap, Gsc, Gsc2, Gscdt, Gsdma, Gsdma2, Gsdmd, Gsdme, Gse1, Gsg1, Gsg1l, Gsg1l2, Gsk3a, Gsk3b, Gskip, Gsn,
Gspt1, Gspt2, Gsr, Gss, Gsta2, Gsta3, Gsta4, Gsta5, Gstcd, Gstk1, Gstm1, Gstm2, Gstm3, Gstm4, Gstm5, Gstm6, Gstm7, Gsto1, Gsto2, Gstp1, Gstp2, Gstp3, Gstt1, Gstt2, Gstt3,
Gstz1, Gsx1, Gsx2, Gtf2a1, Gtf2a1l, Gtf2a2, Gtf2b, Gtf2e1, Gtf2e2, Gtf2f1, Gtf2f2, Gtf2h1, Gtf2h2, Gtf2h3, Gtf2h4, Gtf2h5, Gtf2i, Gtf2ird1, Gtf2ird2, Gtf3a, Gtf3c1, Gtf3c2, Gtf3c3, Gtf3c4, Gtf3c5,
Gtf3c6, Gtpbp1, Gtpbp10, Gtpbp2, Gtpbp3, Gtpbp4, Gtpbp6, Gtpbp8, Gtse1, Gtsf1, Gtsf2, Guca2a, Guca2b, Gucd1, Gucy1a1, Gucy1a2, Gucy1b1, Gucy2c, Guf1, Guk1, Gulo, Gulp1, Gusb, Gxylt1, Gxylt2,
Gyg1, Gypa, Gypc, Gys1, Gzf1, Gzma, Gzmb, Gzmc, Gzmd, Gzme, Gzmg, Gzmk, Gzmm, H13, H1f0, H1f1, H1f10, H1f2, H1f3, H1f4, H1f5, H1f6, H1f7, H1f8, H2-Aa,
H2-Ab1, H2-D1, H2-DMa, H2-DMb1, H2-DMb2, H2-Eb1, H2-Eb2, H2-K1, H2-M1, H2-M10.2, H2-M10.3, H2-M3, H2-M5, H2-Oa, H2-Ob, H2-Q1, H2-Q10, H2-Q2, H2-Q4, H2-Q6, H2-Q7, H2-T10, H2-T13, H2-T22, H2-T23,
H2-T24, H2-T27, H2-T3, H2-T5, H2ac1, H2ac10, H2ac11, H2ac12, H2ac13, H2ac15, H2ac18, H2ac20, H2ac21, H2ac22, H2ac23, H2ac25, H2ac4, H2ac6, H2ac7, H2ac8, H2aj, H2ax, H2az1, H2az2, H2bc1,
H2bc12, H2bc14, H2bc18, H2bc21, H2bc22, H2bc27, H2bc3, H2bc4, H2bc7, H2bc9, H2bl1, H2bw2, H3-3a, H3c1, H3c2, H4c1, H60b, H6pd, Haao, Habp2, Habp4, Hacd1, Hacd2, Hacd3, Hacd4,
Hace1, Hacl1, Hacl2, Hadh, Hadha, Hadhb, Hagh, Haghl, Hal, Hamp, Hamp2, Hand1, Hand2, Hao1, Hao2, Hap1, Hapln1, Hapln2, Hapln3, Hapln4, Harbi1, Hars1, Hars2, Has1, Has2,
Has3, Haspin, Hat1, Haus1, Haus2, Haus3, Haus4, Haus5, Haus6, Haus7, Haus8, Havcr2, Hax1, Hba-x, Hbb-bh1, Hbb-bh2, Hbb-bs, Hbegf, Hbp1, Hbq1a, Hbq1b, Hbs1l, Hc, Hcar1, Hcar2,
Hccs, Hcfc1, Hcfc1r1, Hcfc2, Hck, Hcls1, Hcn1, Hcn2, Hcn3, Hcn4, Hcrtr1, Hcrtr2, Hcst, Hdac1, Hdac10, Hdac11, Hdac4, Hdac5, Hdac6, Hdac7, Hdac8, Hdac9, Hdc, Hddc2, Hddc3,
Hdgf, Hdgfl1, Hdgfl2, Hdgfl3, Hdhd2, Hdhd3, Hdhd5, Hdlbp, Hdx, Heatr1, Heatr3, Heatr4, Heatr5a, Heatr5b, Heatr6, Heatr9, Hebp1, Hebp2, Heca, Hectd1, Hectd2, Hectd3, Hectd4, Hecw2, Heg1,
Helb, Hells, Helq, Helt, Helz, Helz2, Hemgn, Hemk1, Hemk2, Henmt1, Hepacam2, Heph, Hephl1, Herc1, Herc2, Herc3, Herc4, Herc6, Herpud1, Herpud2, Hes1, Hes2, Hes3, Hes5, Hes6,
Hes7, Hexa, Hexb, Hexd, Hexim1, Hexim2, Hey2, Heyl, Hfe, Hfm1, Hgf, Hgfac, Hgh1, Hgs, Hgsnat, Hhat, Hhatl, Hhex, Hhip, Hhipl1, Hhipl2, Hibadh, Hibch, Hic1, Hic2,
Hid1, Hif1a, Hif1an, Hif3a, Higd1a, Higd2a, Hikeshi, Hilpda, Hinfp, Hint1, Hint2, Hint3, Hip1, Hip1r, Hipk1, Hipk2, Hipk3, Hipk4, Hira, Hirip3, Hist1h2ap, Hivep1, Hivep2, Hivep3, Hjurp,
Hk1, Hk2, Hk3, Hlcs, Hlf, Hltf, Hlx, Hmbox1, Hmbs, Hmces, Hmcn1, Hmcn2, Hmg20a, Hmg20b, Hmga1, Hmga2, Hmgb1, Hmgb2, Hmgb3, Hmgcl, Hmgcll1, Hmgcr, Hmgcs1, Hmgn1, Hmgn2,
Hmgn3, Hmgn5, Hmgxb3, Hmgxb4, Hmmr, Hmox1, Hmox2, Hmx1, Hmx2, Hmx3, Hnf1a, Hnf1b, Hnf4a, Hnmt, Hnrnpa0, Hnrnpa1, Hnrnpa2b1, Hnrnpa3, Hnrnpab, Hnrnpc, Hnrnpd, Hnrnpdl, Hnrnpf, Hnrnph1, Hnrnph2,
Hnrnph3, Hnrnpk, Hnrnpl, Hnrnpll, Hnrnpm, Hnrnpr, Hnrnpu, Hnrnpul1, Hnrnpul2, Hoatz, Hoga1, Homer1, Homer2, Homer3, Homez, Hook1, Hook2, Hook3, Hopx, Hormad1, Hormad2, Hoxa1, Hoxa10, Hoxa11, Hoxa2,
Hoxa3, Hoxa4, Hoxa5, Hoxa6, Hoxa7, Hoxa9, Hoxb1, Hoxb13, Hoxb2, Hoxb3, Hoxb4, Hoxb5, Hoxb6, Hoxb7, Hoxb8, Hoxb9, Hoxc10, Hoxc11, Hoxc12, Hoxc13, Hoxc4, Hoxc5, Hoxc6, Hoxc8, Hoxc9,
Hoxd1, Hoxd10, Hoxd12, Hoxd13, Hoxd3, Hoxd4, Hoxd8, Hoxd9, Hp, Hp1bp3, Hpca, Hpcal1, Hpcal4, Hpd, Hpdl, Hpf1, Hpgd, Hpgds, Hpn, Hprt1, Hps1, Hps3, Hps4, Hps5, Hps6,
Hpse, Hr, Hras, Hrc, Hrct1, Hrh1, Hrh2, Hrh3, Hrh4, Hrk, Hrob, Hs1bp3, Hs2st1, Hs3st1, Hs3st2, Hs3st3a1, Hs3st3b1, Hs3st4, Hs3st5, Hs3st6, Hs6st1, Hs6st2, Hs6st3, Hsbp1, Hsbp1l1,
Hscb, Hsd11b1, Hsd11b2, Hsd17b10, Hsd17b11, Hsd17b12, Hsd17b13, Hsd17b14, Hsd17b2, Hsd17b4, Hsd17b6, Hsd17b7, Hsd17b8, Hsd3b3, Hsd3b7, Hsdl1, Hsdl2, Hsf1, Hsf2, Hsf2bp, Hsf3, Hsf4, Hsf5, Hsh2d, Hsp90aa1,
Hsp90ab1, Hsp90b1, Hspa12a, Hspa12b, Hspa13, Hspa14, Hspa1a, Hspa1b, Hspa1l, Hspa2, Hspa4, Hspa4l, Hspa5, Hspa8, Hspa9, Hspb1, Hspb2, Hspb6, Hspb7, Hspb8, Hspb9, Hspbap1, Hspbp1, Hspd1, Hspe1,
Hspg2, Hsph1, Htatip2, Htatsf1, Htr1a, Htr1b, Htr1d, Htr1f, Htr2a, Htr2b, Htr2c, Htr3a, Htr3b, Htr4, Htr5a, Htr5b, Htr6, Htr7, Htra1, Htra2, Htra3, Htra4, Hunk, Hus1, Hus1b,
Huwe1, Hvcn1, Hyal1, Hyal2, Hyal3, Hycc1, Hycc2, Hydin, Hyi, Hykk, Hyls1, Hyou1, Hypk, I0C0044D17Rik, Iah1, Iars1, Iars2, Iba57, Ibtk, Ica1, Ica1l, Icam1, Icam2, Icam5, Ice1,
Ice2, Icmt, Icos, Icosl, Id1, Id2, Id3, Id4, Ide, Idh1, Idh2, Idh3a, Idh3b, Idh3g, Idi1, Idnk, Ido1, Ido2, Ids, Idua, Ier2, Ier3, Ier3ip1, Ier5, Ier5l,
Iffo1, Iffo2, Ifi203, Ifi204, Ifi205, Ifi206, Ifi207, Ifi208, Ifi209, Ifi211, Ifi213, Ifi214, Ifi27, Ifi27l2a, Ifi27l2b, Ifi30, Ifi35, Ifi47, Ifih1, Ifit1, Ifit1bl1, Ifit1bl2, Ifit2, Ifit3, Ifit3b,
Ifitm1, Ifitm10, Ifitm2, Ifitm3, Ifitm5, Ifitm6, Ifitm7, Ifna1, Ifna13, Ifna14, Ifna4, Ifna6, Ifnab, Ifnar1, Ifnar2, Ifnb1, Ifng, Ifngr1, Ifngr2, Ifnl3, Ifnlr1, Ifrd1, Ifrd2, Ift122, Ift140
